Gene list: hsa-miR-4508
Species: Homo sapiens
Database: Harmonizome dataset TargetScan Predicted Nonconserved microRNA Targets
Link: http://www.targetscan.org/cgi-bin/targetscan/vert_70/targetscan.cgi?mirg=hsa-miR-4508
Set type: microRNA
Association: target gene-microRNA associations predicted using nonconserved miRNA seed sequences
Measurement: association by computational motif search

Genes (170):
XRCC3, CACNG3, CD99, SEMA3D, VTN, SLC43A3, PRKRIP1, SALL3, ANXA11, PHB1, ARSL, PPDPF, EPS8L3, VWA3A, CDKN1C, FBLN5, SLC39A3, LYPD2, CXCR1, PLEKHA8, HADHA, SLC12A4, SCN4B, TYW1, FOXC2,
ITGA4, IL10RA, ZNF607, CNGB1, RHOC, TYW1B, NTN5, MPPED2, RNPEP, TNS2, NKX2-2, FMNL1, SHISA6, IRF5, KBTBD11, TPBGL, MUC20, PSTPIP1, BABAM2, SPINT2, TBX1, TMEM82, TSNARE1, KLLN, NECTIN1,
CRACR2B, CASKIN2, ADAM19, DPP9, CC2D1A, P2RY11, HPN, PPAN-P2RY11, GSTM2, GSTM1, CIMAP1D, SH3GL1, DBNDD1, GREB1, UQCC1, ZNF664-RFLNA, VANGL2, NCF1, NAPA, IGLL1, SPEF1, SLC37A1, RFLNA, CACNA1A, RGS6,
NIPAL4, TKT, EMD, SLC7A1, PYCR3, FGFRL1, CCNP, MARCHF5, SLC9A3, C15orf32, SPTBN4, LRRC10B, RASGEF1C, BOK, AIPL1, MAP3K9, NNAT, PLCB2, NEURL1B, DLGAP4, TMEM127, ST8SIA5, PAX2, LRCH4, ATG4B,
USP20, PLIN4, REXO1L1P, ADAMTS1, ARHGAP39, KANK2, DGKQ, CIITA, SLC7A5, POU2AF1, FGD6, LEMD2, OSM, CHRNA2, ZCCHC4, OLFML2A, LRRC10, CLYBL, ADARB1, TMEM132D, OSBPL5, ZNF746, UTP6, CEND1, TREM1,
NCS1, DIRAS1, TVP23C, RAE1, SEPTIN2, FXN, NRARP, CT55, L3MBTL2, MACROH2A1, SLC27A1, RECQL5, CST3, FOXN4, CA12, TYRO3, ASB16-AS1, CASR, HSD17B1, MICAL3, PILRB, HASPIN, LOC728392, CHST15, ARL2,
C1QTNF8, TMEM143, INCENP, MROH1, CD101, CASP6, ZNF780A, WSCD1, FIBIN, HNRNPUL1, ACER1, CLN8, GLI3, RAB11B, ZSCAN2, FARSB, TMEM273, ARHGAP32, AP1M2, KREMEN1
